Organism: Mus musculus
Source: Alliance of Genome Resources disease annotations
Evidence codes: IEA electronic annotation

Associated genes (1):
- Hspb1 (heat shock protein family B (small) member 1): implicated via orthology, IEA based on HSPB1 (Hsa)

Disease: Charcot-Marie-Tooth disease axonal type 2F
A Charcot-Marie-Tooth disease type 2 that has material basis in mutation in the gene encoding heat-shock 27-kD protein-1 (HSPB1).
Identifier: DOID:0110163
Synonyms: autosomal dominant Charcot-Marie-Tooth disease type 2F; Charcot-Marie-Tooth disease, neuronal, type 2F; Charcot-Marie-Tooth disease type 2F; Charcot-Marie-Tooth neuronal type 2F; Charcot-Marie-Tooth neuropathy, type 2F; CMT 2F
Parent terms: is a Charcot-Marie-Tooth disease type 2; is a autosomal dominant disease
